# autosomal recessive spinocerebellar ataxia 22

Organism: Homo sapiens
Source: Rat Genome Database disease ontology annotations
Evidence codes: IAGP association of genotype and phenotype

An autosomal recessive cerebellar ataxia that has material basis in homozygous or compound heterozygous mutation in the VWA3B gene on chromosome 2q11.2.

Genes annotated directly (1):
- VWA3B (von Willebrand factor A domain containing 3B): IAGP from ClinVar; IAGP from OMIM; IAGP from ClinVar PMID:25741868; 1 more

Identifier: DOID:0111614
Synonyms: SCAR22; VWA3B-RELATED CONDITION
Parent terms: is a autosomal recessive cerebellar ataxia
